Organism: Danio rerio
Source: Alliance of Genome Resources disease annotations
Evidence codes: IEA electronic annotation

Associated genes (1):
- slc1a1 (solute carrier family 1 member 1): implicated via orthology, IEA based on Slc1a1 (Mmu); IEA based on SLC1A1 (Hsa)

Disease: dicarboxylic aminoaciduria
An amino acid metabolic disorder that is characterized by an excess urinary excretion of aspartate and glutamate acidic amino acids.
Identifier: DOID:0060650
Synonyms: DCBXA; Dicarboxylic amino aciduria; Dicarboxylicamino Aciduria; dicarboxylicaminoaciduria; Glutamate and aspartate transport defect; glutamate-aspartate transport defect
Parent terms: is a autosomal recessive disease; is a intellectual disability; is a Renal Aminoacidurias; is a amino acid metabolic disorder
